Organism: Gallus gallus
Source: Gene Ontology annotations
Aspect: biological process
Evidence codes: IEA electronic annotation

Genes annotated directly (1):
- FNTB (farnesyltransferase, CAAX box, beta): involved in, IEA

GO term: prenylation
The covalent attachment of a prenyl group to a molecule; geranyl, farnesyl, or geranylgeranyl groups may be added.
Identifier: GO:0097354
Parent terms: is a metabolic process
